SHCBP1L (Homo sapiens): relations recorded in MSigDB transcription factor motif sets

SHCBP1L has its expression controlled by MYOD1; MYOG; NHLH1; NR3C1; PAX2; TCF3.